X-Linked Csnb
Homo sapiens, DisGeNET, all sources

UMLS: C3711543
Class: Disease or Syndrome

Score 0.3 or more (12):
- NYX (nyctalopin)
- CACNA1F (calcium voltage-gated channel subunit alpha1 F)
- GNAT1 (G protein subunit alpha transducin 1)
- GNB3 (G protein subunit beta 3)
- GRM6 (glutamate metabotropic receptor 6)
- TRPM1 (transient receptor potential cation channel subfamily M member 1)
- PDE6B (phosphodiesterase 6B)
- RHO (rhodopsin)
- SAG (S-antigen visual arrestin)
- SLC24A1 (solute carrier family 24 member 1)
- LRIT3 (leucine rich repeat, Ig-like and transmembrane domains 3)
- GPR179 (G protein-coupled receptor 179)

Score below 0.1, mostly text-mined (1):
OTC
